# decreased circulating VLDL triglyceride level

Organism: Rattus norvegicus
Source: Rat Genome Database, Mammalian Phenotype annotations

lower than average concentration in the blood of very low density lipoprotein, which normally transports triglycerides from the intestine and liver to muscle and adipose tissue

Genes whose perturbation gives this phenotype (1):
- Angptl8 (angiopoietin-like 8): PMID:30042156

Identifier: MP:0003976
Synonyms: reduced circulating VLDL triglyceride level
Parent terms: is a decreased circulating triglyceride level
